Transcription factor: SCRT2 (scratch family transcriptional repressor 2)
Species: Homo sapiens
Database: ChEA3 tissue library, heart
Content: genes co-expressed with the factor in samples of this tissue

Co-expressed genes (300):
SUMO2P7, CYP11B1, MRPS33P4, TMEM225, ARF4P1, SPATA31D4, MOS, AMD1P2, RP11-367J7.4, MTCO3P42, SOCS5P5, CTC-278L1.1, RP11-215D10.1, SPATA31D3, RP11-521F1.1, TSPY7P, KRT18P58, OR7E109P, RPL23AP39, AC098826.4, TNPO1P3, AC103564.6, USP17L3, ATP5PBP6, OR6X1,
PRR20C, RP11-114F3.2, SUMO2P3, AP000357.4, TPM3P8, RPL29P22, TNP2, MTND6P2, FNTAP1, SSX2, TCP1P1, LYPLA1P3, RP1-191J18.65, SRP72P1, RP11-548K12.10, OPRPN, AC092570.4, OR10N1P, CHTF8P1, OR10A2, OR2BH1P, ATP1B3P1, NPM1P38, CTD-2090I13.3, EIF3IP1,
RP11-132G19.3, RP11-47G4.1, RP11-546B8.5, OR4A1P, RP11-529G21.3, TERF1P4, DNAJC8P1, AC009506.2, AC018463.5, HNRNPA3P13, RPS27AP3, RP11-3D23.1, MTCO1P17, AC125238.2, API5P1, HNRNPA3P16, RPL5P31, RP5-882O7.4, AC025750.7, PPIAP13, RP11-136F16.2, AC093850.1, RP11-63E16.1, EIF4BP8, RP11-480D4.4,
RP11-25H11.1, RPL3P11, EIF4A1P7, RP11-57C13.5, RP11-420O16.2, RP1-57E3.1, NPM1P51, RP11-368M16.5, CASKP1, RP11-403P14.1, RP11-751L19.1, RP11-8J23.1, AP000281.1, RBMX2P1, HMGN1P4, RPS4XP15, RP11-126O22.6, MTND6P18, PDSS1P2, TFDP3, RP11-777B9.1, PPIAP15, WDR82P1, RP11-640N20.8, RCN1P1,
AC104297.1, RP11-215G15.4, RP5-933K21.2, EIF3LP2, RP1-232L22__B.1, RP11-10D7.5, HMGB1P4, RPL13AP23, RPL23AP41, TAS2R9, RP11-438P9.2, NOL8P1, HMGB1P44, GAPDHP24, RP11-701I24.1, RPEP6, RP11-507K13.4, RPL17P49, AK4P4, L34079.2, CTA-268H5.9, NUTF2P5, DYNLL1P1, OR52N5, RP11-45H22.1,
PPIAP6, NPM1P2, ARB2BP, CXADRP2, OR1E1, PRR20A, PRR20B, PRR20D, PRR20E, PTGER4P3, RPL21P127, RP11-90H3.1, ENTR1P2, EIF1P3, EEF1GP2, NHP2P2, RP11-1109M24.14, RPL17P44, CCT6P4, MTND4P13, RP5-1053E7.3, RP11-700P18.1, ZNF705G, HNRNPA1P22, SETP22,
AKIRIN1P2, SETP2, OR56B2, CFAP126, APOOP5, YWHAZP5, PPIAP23, GYG1P2, TPT1P2, RP11-262M14.2, PIWIL3, CTB-88F18.2, OR4A7P, FUCA1P1, SUB1P1, RPS3AP4, KRT18P48, POTEB, VDAC1P11, HMGB1P9, ALG1L10P, RPS3AP41, WARS1P1, RP11-106M7.4, PTTG3P,
BTF3P13, HSPD1P16, XRCC6P5, RP11-256K7.1, NPM1P48, AC078899.1, GS1-257G1.1, SLC25A51P3, RPL3P8, C1GALT1P2, RP11-126O22.7, NPM1P5, MAP1LC3P, GU182343.1, RP11-113C12.2, YWHAEP5, RP11-104C4.6, MRPS17P9, MIMS3P, MTCO2P25, PAGE3, AC079355.1, HMGB1P26, LL0XNC01-39B3.1, CYCSP44,
EXOSC3P2, RPL30P3, IGKV1OR-2, DDX6P1, AC092170.1, AC016724.6, SETP3, RP11-777J24.1, RP11-384B12.2, RP11-613H2.2, RP11-34P1.4, RP5-836E8.1, PGDP1, SRP68P2, THAP12P3, AC013410.1, SEPTIN14P12, AC108868.3, KRTAP4-16, RP11-791G16.4, SETP4, RP11-802O23.4, PATE3, RP5-988G15.1, RPSAP55,
RP11-200A13.2, PRB4, RPS6P7, AC020983.5, DUX4L28, HNRNPA1P1, MTCO1P19, RPL7P33, TPM3P4, EI24P2, EEF1DP8, VPS35P1, CTD-2325A15.3, RPL12P33, MTND1P36, MTATP6P15, MTCO2P15, ZNF479, MAPRE1P1, BZW1P1, RP11-42O15.2, RP11-389O22.5, DDX10P2, HMGB1P45, EIF4EP3,
PRB1, RP11-488L18.1, ATP5PBP3, RP11-84H6.1, RP4-775C13.1, SDCBPP3, DYNLL1P7, METTL15P3, TOMM22P5, ZBTB8OSP2, RPL11P5, POM121L14P, RP4-792G4.3, MYL6P3, RP11-481E4.1, GLRX3P2, DNAJA1P5, RP5-854E16.2, ZBTB8OSP1, AC017078.1, YBX1P4, PDLIM1P1, RP11-23F23.3, SNRPEP6, RP11-874G11.1,
RPS17P1, MYL6P5, RPF2P1, AC005522.6, RP4-592A1.2, RPS27AP1, RPS3AP40, RPSAP45, RP11-57B24.1, RP11-72K17.2, KRT18P43, HMGN2P7, OR52B6, IFIT1P1, RAC1P4, HNRNPA3P10, RP11-97C18.1, CDC42P6, CTD-2410N18.1, RPSAP76, RP11-752P2.2, RP11-754I20.3, RPL35AP19, RP11-93I21.2, CTD-2014B16.1
